# inner cell mass cell fate commitment

Organism: Mus musculus
Source: Gene Ontology annotations
Aspect: biological process
Evidence codes: IDA direct assay; IEA electronic annotation; IGI genetic interaction

The cell fate commitment of precursor cells that will become inner cell mass cells.

Genes annotated directly (3):
- Prdm14 (PR domain containing 14): acts upstream of or within, IDA PMID:24183668
- Lats1 (large tumor suppressor): acts upstream of or within, IGI with Lats2 PMID:23824537 | involved in, IEA
- Lats2 (large tumor suppressor 2): acts upstream of or within, IGI with Lats1 PMID:23824537 | involved in, IEA

Identifier: GO:0001827
Parent terms: is a cell fate commitment; part of inner cell mass cell differentiation
